# peptidyl-arginine 3-dioxygenase activity

Organism: Macaca mulatta
Source: Gene Ontology annotations
Aspect: molecular function
Evidence codes: IBA biological aspect of ancestor; IEA electronic annotation

Catalyzes the reaction: 2-oxoglutarate + [protein]-L-arginine + O2 = [protein]-(3R)-3-hydroxy-L-arginine + CO2 + succinate.

Genes annotated directly (1):
- KDM8 (lysine demethylase 8): enables, IBA; IEA

Identifier: GO:0106157
Synonyms: L-arginine 3-hydroxylase activity
Parent terms: is a 2-oxoglutarate-dependent dioxygenase activity; is a catalytic activity, acting on a protein
